Organism: Danio rerio
Source: Alliance of Genome Resources disease annotations
Evidence codes: IEA electronic annotation

Associated genes (1):
- gdap1 (ganglioside induced differentiation associated protein 1): implicated via orthology, IEA based on GDAP1 (Hsa)

Disease: Charcot-Marie-Tooth disease recessive intermediate A
A Charcot-Marie-Tooth disease intermediate type that has material basis in homozygous mutation in the GDAP1 gene on chromosome 8q21.
Identifier: DOID:0110201
Synonyms: autosomal recessive intermediate Charcot-Marie-Tooth disease type A; Charcot-Marie-Tooth neuropathy, recessive intermediate A; CMTRIA; RI-CMTA
Parent terms: is a Charcot-Marie-Tooth disease intermediate type; is a autosomal recessive disease
